USF1 (upstream transcription factor 1)
Homo sapiens, ChIP-Atlas target genes

Method: ChIP-seq peaks within 1 kb of the transcription start site, averaged over public experiments; at most 1,000 genes are listed

Genes ranked by mean peak score (1000):
TSR3, GNPTG, TTLL11, COMMD9, SLC38A7, TSC2, NTHL1, SLC37A3, RRAGC, MCOLN1, KLHL12, HDGFL2, SPPL3, PRRC2C, IP6K1, SUMF1, QTRT1, SLC60A2, RMND1, DCPH1, BOLA1, PRPF3, VPS50, HEPACAM2, TRAPPC8,
CLCN7, VPS33A, WASHC5, NSMCE2, RPUSD4, SIRAL1, NAGPA, CDK7, WASHC2C, ATXN3, FDX2, MARCHF8, ZBTB40, FAF1, UBXN1, SGO1, SLC36A1, MFSD1, PLD3, C19orf47, AP5Z1, TPP1, HPS1, UTP20, DYRK1A,
SLMAP, C7orf25, EIF1B, MED28, MRPS18C, HELQ, RELB, TBC1D30, GNS, UVRAG, COMMD8, ZC3H11A, SUB1, ATP6V1C1, ATP6V0D1, NUP188, DOLK, ATP6V1H, DFFA, BLOC1S1, MED13, TRMO, LZTFL1, COMMD4, RBM19,
LNPK, MFF, ZNF207, ATF1, RNMT, MIMS1, WASHC2A, GID4, ATPAF2, ATP6V0E1, NDUFAF5, ESF1, MIEN1, RCAN1, SIK3, WASHC4, SLC35A5, ATG3, VPS26A, LRRC37A3, SLC25A46, WWP2, PDCD6IP, RAB21, CLN3,
RAD9A, RCCD1, MEGF9, AFF4, ZAR1L, BRCA2, PEPD, DHDDS, CMTR2, AMDHD2, PANK3, NUTM2E, GATB, NPTN, PCOTH, MIPEP, MAPRE1, SHPK, CTNS, MTCH1, SLC16A13, CCNT1, RETREG2, CNPPD1, ZC3H18,
SYNRG, ATP6V1G1, FUBP3, SSR3, EMC2, GAA, HAGH, FAHD1, TEX10, DCK, RIDA, POP1, VPS11, RIMOC1, RC3H2, STMN1, TMEM131, LRRC37B, THAP5, DNAJB9, EXOC1, BSG, SNRNP48, ZNF507, PRMT3,
UBN1, GLYR1, U2SURP, TOM1, TDG, GALT, CCDC32, PTPDC1, SNAP29, PI4KA, SEC11C, CEP162, DCTN4, VPS16, PCED1A, ARFGEF2, ZNF324, ARMC9, BPTF, DNPH1, TNPO2, G6PC3, ANGEL1, BAX, NEURL2,
CTSA, HEXA, SKAP2, NFX1, ANAPC5, DEPDC1, ALG1, MORC2, CCDC125, ZNF318, PRPSAP2, VPS8, OTUD3, PKN2, PRDX6, HNRNPM, DENND6A, RAB3GAP2, MICU1, ANKRD12, ARL2, VPS41, SGTA, CC2D1B, SPNS1,
LOC101928764, HSPBAP1, SLC25A32, DCAF13, YAF2, RAB29, SAE1, SLC25A38, IRF9, OSBPL8, TMED10, SMYD4, RPA1, THNSL1, WDR81, FNDC3A, SC5D, RABEP1, ATOSA, GPATCH3, EIF5A2, CTSD, GRN, FDXR, MCRIP1,
EIF3B, THAP6, RUSC1, DNAJC16, UBE2Q1, KAT5, MCCC1, RPL13A, SIRT1, EIF4G1, HOXC13, PIP5K1A, ATG5, UQCC6, RAB24, PRELID1, LUC7L2, FMC1-LUC7L2, FMC1, PHC3, HDAC4, DVL2, EIF3K, TOP3A, SMCR8,
TMEM116, ERP29, PIAS4, SLC26A2, KDM4C, ADAM10, DOHH, MLX, TNKS2, FAM168B, ABCB6, MAX, CDIP1, TASP1, NARF, UPF2, PHC2, OSGEP, APEX1, VMA12, POLDIP2, CCDC9, HCFC2, GLT8D2, POLR3A,
AMMECR1L, ACAD9, TBK1, TBCEL-TECTA, TBCEL, MTHFR, CLCN6, EIF3F, TMEM42, LMNB1, TRAPPC2L, GALNS, ATP6V0B, ASPSCR1, EFTUD2, DNAAF19, LAMTOR1, INTU, WDR6, TBC1D13, RAD50, RAD23A, NATD1, SDF4, CUL5,
B3GALT6, SNRPE, SCAMP3, CIPC, ZC3H4, TIMM13, CHAF1A, UBXN6, VAC14, TOGARAM1, KLHL28, USP28, LATS2, SKIC3, ARSK, MITD1, TMEM181, LAMP1, SENP8, MYO9A, GLMP, THRAP3, MRPS2, PIERCE1, SUPV3L1,
RPL23, MCM7, AP4M1, SEPTIN2, HDLBP, CORO7-PAM16, CORO7, MPV17, ATG14, ALDH3A2, KANSL1L, TIGD6, HMGXB3, CCNYL1, C9orf85, ABHD17B, GBA1, KIAA0513, SLC33A1, UNC79, BTBD7, PTBP1, LMTK2, BUB3, PHKG2,
AATF, HBP1, UBE2B, CDKL3, PEX7, RAB5A, EFHB, SOCS5, ZNF292, HOXB7, NUTM1, NOP10, RMC1, LAMTOR4, GGA2, DAZAP2, PLA2G6, NRBF2, EIF4E, ZNF789, SRBD1, MYDGF, DYM, ZFP91, DEPDC7,
KIDINS220, HSDL1, DNAAF1, CACUL1, XRRA1, SPCS2, PDK2, WDR90, REPIN1, SLC35F6, ALDH4A1, ADK, TEF, GIT2, RHNO1, FOXM1, AGTRAP, STK17B, APC, TRMT1, VGF, YBX1, PIP4K2C, GMFB, CCDC91,
STX4, TIMELESS, BNIP3L, TMEM71, PHF20L1, C19orf25, ZNF512, TXNL1, TPRA1, MCM2, INTS6, AKAP10, RBBP6, STARD13, SLC25A13, FLCN, FAM174C, SERF2, TMEM258, FEN1, HACL2, ANXA6, UROD, HECTD3, BROX,
BMP2K, AIDA, TADA1, SF3B1, NPL, MYL12A, WDR62, THAP8, EIF4A1, TRPM7, SCAPER, TRIM37, CYP20A1, LIN52, ALDH6A1, RGL1, ARPC5, RNASEK, DDT, MRPL36, SNRPA, ACTMAP, SOCS2, ADAR, YPEL5,
SPRYD4, ZNF367, FNIP1, SUPT16H, YTHDF1, HPS5, GTF2H1, CREBRF, POLE3, C9orf43, PDCD6, GET3, VPS26C, UBA52, TMEM126B, DLG2, CAPN10, GABARAP, LAMTOR3, MICOS13, HSD11B1L, RPL19, RCBTB1, AHCYL2, UTP18,
MBTD1, UBE4B, SRD5A1, ACBD6, PPFIA4, PUS1, MAFG, PSMD9, HPD, PPT1, SLC25A26, SLC31A2, ZFYVE26, PLBD2, ADISSP, VTN, SARM1, DLG1, DNAJC13, SPRING1, RNFT2, ORAI1, FER, NRAS, MIGA2,
HNRNPH2, ATIC, BCAS3, SMNDC1, ZMYM6, SPOCD1, RBM15B, RSPRY1, PSME3IP1, TEN1, ACOX1, SMC3, CYTH3, WDR75, RHEB, CUTA, ZZZ3, STK4, TOM1L2, DRC3, DDTL, STT3A, KAT7, KDM6A, UBE2D3,
CISD2, SLC35B2, TBC1D17, AKT1S1, PIP4P1, ZNF503, MATCAP2, ANLN, MRPL27, EME1, SNX16, KAT6A, NUDCD3, PHF20, ATP6V0C, WBP2, STK25, TOPORS, TZMP1, HAPSTR1, CHMP4A, CAPN7, SNIP1, HPS3, GNB2,
SELENOH, SACK1G, HOXC9, MTCH2, TTC3, PIGP, FBXL2, GBX2, GNL2, ASXL2, UBAP2L, LTAP1, CDK4, NTMT1, NEMP1, PTPRS, XKR9, LACTB2, GUF1, CSTB, RFESD, NAGLU, ATP6V1E1, PDE12, SNX13,
EHMT2, C2, TBC1D5, HNRNPD, GET4, SLC25A51, COPRS, ILF3, ACAP2, UBTD1, MMS19, TRIM11, PRKAR2B, MRPL15, HMGCL, SLC39A11, DUSP7, SNX8, CEP63, ANAPC13, VPS37B, NUCLEOLIN, EML4, DHPS, VAPA,
ARMCX3, SLC39A1, CREB3L4, TRIM25, ZFTRAF1, USP31, TCN2, PES1, UVSSA, OGDHL, STT3B, NEU1, EPC1, FAM117A, CUL3, ARAP1, NOL8, CENPP, C19orf48P, DBI, C2orf76, CCAR1, HOXA4, PRKCSH, ODAD3,
TBC1D15, HMGN1, TCEANC, DYRK1B, CDCA4, CENPN, GYG1, UQCRC2, DUSP3, PICALM, BCL6, QKI, COPS7A, GPRASP3, ZBTB37, RNF227, TAF6L, M6PR, KLRG1, PLIN2, RLF, SNX2, NCOA6, TSN, PTDSS1,
MTERF3, XRN2, CERS6, VPS35, TMEM185B, EIF3A, LRPPRC, LDAH, NAPA, RBM15, PYCR2, RITA1, DDX54, FLAD1, NME1-NME2, NME1, KDM4B, TOMM20, LIN7B, ORAI2, SLC25A6, PRORP, PPP2R3C, LONP1, CATSPERD,
RRAGB, SCO2, SRSF2, MFSD11, CRY1, KPNA3, TRIP6, HMGN2, MTM1, CD2BP2, SUMO3, EPG5, LMLN, DRC9, GTF2A1, SHMT1, HINFP, SLC35D4, SLC16A1, MAP1LC3B, FBXO31, PLEKHH3, ORC4, MBD5, ZMYND12,
PPCS, CCDC30, USP9X, TOR3A, PTP4A3, ZNF526, DEDD2, STRBP, SLC25A33, SCAMP4, COX5A, ADAT3, STX6, TESK2, ATF7IP, PC, KHDRBS1, CLUH, SREK1, DDX42, CCDC47, TPD52L2, MCCC2, CDK20, PPP3R1,
CHCHD3, TNRC6B, KCTD5, EFEMP2, HIF1A, CD164, CAMK2D, CENPM, MTDH, CACYBP, DIP2B, GNA13, CPEB4, FOXRED2, HNRNPA3, SCLY, IGF2R, UQCR11, RHEBL1, THOC6, HCFC1R1, ATF4, ZBTB25, ZBTB1, RNF146,
SPAG9, THUMPD2, ZNF84, TSR2, C12orf43, HMOX1, STEEP1, PMVK, GPX1, MVK, AMZ2, STK33, RPS28, NDUFA7, PCM1, SLC12A6, ALDH16A1, MCUR1, GZF1, GIPC1, ZNF322, WDR17, CD46, SPG21, CLK2,
PDPR, ADAMTS6, DDX5, OGDH, TNFAIP3, ISOC2, HSF2, RNF220, EEF2, TMEM192, ATP2B1, LRIG3, CCDC124, EFCAB12, UBE2S, CCNB1, C2orf42, FBXL5, CBX6, LIN54, ZNF778, CCDC38, AMDHD1, PPFIBP2, TSLIG1,
RBBP4, DPP7, NRL, RAP2A, DLX2, WDR4, PABPN1, ARHGAP12, CBR1, COPZ1, AKAP11, EN2, RNF44, APRT, RAD51D, ADNP2, SCPEP1, NRDC, MINDY2, SLC68A1, GNPDA1, SDHC, USP14, DPAGT1, AP1S2,
GOLGA5, PNISR, LAPTM4B, RNF181, TUBB, COMMD3-BMI1, COMMD3, OSTM1, TXLNG, EFCAB13, ITFG2, PGCKA1, TMED1, IPO13, GTPBP6, EIF4A3, PDP1, UBAP2, RBX1, GK, PRPF39, CLN6, CFL2, COX14, ARMCX6,
EFCAB10, FOXD3, HOXD1, VPS37C, QSOX2, GIGYF1, ATF6B, DUSP1, EIF4H, OTUD1, ZBTB24, PSMB10, PTPN23, LRRC8D, MED13L, DUS3L, LPIN2, COMTD1, ARL8B, LIG3, MTSS2, CTIF, MAP4K1, NUDT9, MAP2K1,
ADCK1, FBXO33, TAF9, RAD17, AK6, ZNF202, ATP5MC1, SPG11, FMR1, KHSRP, TRAPPC6A, BLOC1S3, POLR1B, AKR1A1, DCAF11, PHF3, SET, RAB7A, ZNRF2, ATP6V0E2, CANX, FAM13A, UTP11, USO1, ATP13A3,
TCF25, H2AZ1, HERPUD1, ERCC6, PET117, KAT14, LSM5, AVL9, TMEM169, PECR, GEMIN7, SNRPC, CCNG2, CCNB3, DNAJC12, MFHAS1, FAABTP, LTBP4, DGLUCY, ELP3, GMNN, TOR1A, FRAS1, NCKAP1, HNRNPL,
SFXN2, ARL3, CD63, NAGK, UTP25, SETD6, IPO7, ST3GAL5, TIGD5, EEF1D, HSD17B14, KIFC2, GPSM2, HNRNPF, ZNF775, CLTC, EIF4B, CC2D2A, SLC26A11, SGSH, CAD, TP53INP1, PALB2, DCTN5, TANC2,
UBFD1, EARS2, DUSP23, EIF4EBP3, SDR39U1, VPS35L, SLC43A1, PIK3C2A, TRMT6, MCM8, ST6GALNAC3, HOXA1, RELL1, OSER1, FUCA2, TMEM108, GPR176, BEX3, RAB3IL1, LGALS8, CALR, UCKL1, CHM, NET1, PGPEP1,
RGS9BP, ANKRD27, SLC12A7, IMP4, VMA22, C1QTNF2, GRPEL2, WEE1, MAPK3, TUBA1C, WDR43, EGLN2, PNPO, NDE1, MARF1, PAFAH2, WDR77, ATP5PB, NAA60, B3GNT9, CCDC61, HOXA7, CAMTA1, USP32, SPATA12
